Disease: vestibular neuronitis
Species: Homo sapiens
Database: Alliance of Genome Resources disease annotations
Description: A inner ear infectious disease caused by a viral infection which involves inflammation of the vestibular nerve. It usually results as a complication of an upper respiratory infection. This causes sudden and severe vertigo, nausea and vomiting. Auditory symptoms are usually absent.
Identifier: DOID:12683
Synonyms: Acute Peripheral Vestibulopathies; Acute Peripheral Vestibulopathy; Acute Vestibular Neuritis; Epidemic Neurolabyrinthitides; Epidemic Neurolabyrinthitis; Episodic Recurrent Vertigo
Parent terms: is a vestibulocochlear nerve disease; is a viral infectious disease
Evidence codes: IEP expression pattern

Associated genes (1):
- CRP (C-reactive protein): marker, IEP PMID:14636287
